# Epithelial progenitor cell, Embryo

Organism: Homo sapiens
Source: CellMarker 2.0
Tissue: Embryo
Condition: normal

Marker genes (2):
- IGFBP5 (insulin like growth factor binding protein 5): experiment (PMID 30827876)
- PODXL (podocalyxin like): experiment (PMID 30827876)

Cell Ontology: CL:0000158
Papers: Single-Cell RNA Sequencing of Human Embryonic Stem Cell Differentiation Delineates Adverse Effects of Nicotine on Embryonic Development. Stem cell reports 2019 (PMID 30827876)
